GO term: tetrahydrofolate interconversion
Species: Bos taurus
Database: Gene Ontology annotations
Description: The chemical reactions and pathways by which one-carbon (C1) units are transferred between tetrahydrofolate molecules, to synthesize other tetrahydrofolate molecules.
Identifier: GO:0035999
Synonyms: folate cycle; folate transformations
Parent terms: is a one-carbon metabolic process; is a tetrahydrofolate biosynthetic process
Aspect: biological process
Evidence codes: IBA biological aspect of ancestor; IEA electronic annotation; ISS sequence or structural similarity

Genes annotated directly (6):
- MTHFR (methylenetetrahydrofolate reductase): involved in, IBA; IEA; ISS
- SHMT1 (serine hydroxymethyltransferase 1): involved in, IEA
- MTHFD2L (methylenetetrahydrofolate dehydrogenase (NADP+ dependent) 2 like): involved in, IBA
- MTHFD2 (methylenetetrahydrofolate dehydrogenase (NADP+ dependent) 2, methenyltetrahydrofolate cyclohydrolase): involved in, IEA; IBA
- MTHFD1L (methylenetetrahydrofolate dehydrogenase (NADP+ dependent) 1 like): involved in, IEA
- SHMT2 (serine hydroxymethyltransferase 2): involved in, IEA
